Organism: Mus musculus
Source: miEAA, GO Annotations indirect mature

microRNAs (40):
mmu-miR-144-3p, mmu-miR-148a-3p, mmu-miR-152-3p, mmu-miR-15a-5p, mmu-miR-17-5p, mmu-miR-18a-5p, mmu-miR-19a-3p, mmu-miR-19b-3p, mmu-miR-205-5p, mmu-miR-20a-5p, mmu-miR-214-3p, mmu-miR-216a-5p, mmu-miR-217-5p, mmu-miR-21a-5p, mmu-miR-23a-5p, mmu-miR-26a-5p, mmu-miR-26b-5p, mmu-miR-301a-3p, mmu-miR-301b-3p, mmu-miR-335-3p, mmu-miR-344d-3p, mmu-miR-344e-3p, mmu-miR-3473a, mmu-miR-365-3p, mmu-miR-369-3p,
mmu-miR-374b-5p, mmu-miR-410-3p, mmu-miR-425-5p, mmu-miR-466f-5p, mmu-miR-466h-5p, mmu-miR-466j, mmu-miR-466m-5p, mmu-miR-466q, mmu-miR-486a-5p, mmu-miR-494-3p, mmu-miR-499-5p, mmu-miR-568, mmu-miR-669m-5p, mmu-miR-687, mmu-miR-696

microRNA set: central nervous system myelin maintenance (GO:0032286)
